GO term: CCR4-NOT core complex
Species: Homo sapiens
Database: Gene Ontology annotations
Description: The core of the CCR4-NOT complex. In Saccharomyces the CCR4-NOT core complex comprises Ccr4p, Caf1p, Caf40p, Caf130p, Not1p, Not2p, Not3p, Not4p, and Not5p.
Identifier: GO:0030015
Parent terms: is a intracellular protein-containing complex; part of CCR4-NOT complex
Aspect: cellular component
Evidence codes: IBA biological aspect of ancestor; IEA electronic annotation

Genes annotated directly (6):
- CNOT1 (CCR4-NOT transcription complex subunit 1): part of, IEA; IBA
- CNOT2 (CCR4-NOT transcription complex subunit 2): part of, IEA; IBA
- CNOT3 (CCR4-NOT transcription complex subunit 3): part of, IEA; IBA
- CNOT7 (CCR4-NOT transcription complex subunit 7): part of, IBA
- CNOT8 (CCR4-NOT transcription complex subunit 8): part of, IBA
- CNOT9 (CCR4-NOT transcription complex subunit 9): part of, IBA
